Organism: Homo sapiens
Source: miEAA, GO Annotations indirect mature

microRNAs (181):
hsa-miR-7110-3p, hsa-miR-373-3p, hsa-miR-1273h-3p, hsa-miR-6845-3p, hsa-miR-34a-5p, hsa-miR-4796-3p, hsa-miR-8068, hsa-miR-6837-5p, hsa-miR-6754-5p, hsa-miR-526b-3p, hsa-miR-199a-5p, hsa-miR-2467-3p, hsa-miR-6501-3p, hsa-miR-132-3p, hsa-miR-544a, hsa-miR-4516, hsa-miR-548am-3p, hsa-let-7a-5p, hsa-miR-7151-3p, hsa-miR-519a-3p, hsa-miR-106a-5p, hsa-miR-410-5p, hsa-miR-7158-5p, hsa-miR-1245a, hsa-miR-520c-3p,
hsa-miR-548x-3p, hsa-miR-548n, hsa-miR-125a-5p, hsa-miR-548d-3p, hsa-miR-548ac, hsa-miR-92a-3p, hsa-miR-6504-3p, hsa-miR-6807-5p, hsa-miR-519d-3p, hsa-miR-199b-5p, hsa-miR-4720-3p, hsa-miR-548t-5p, hsa-miR-4474-5p, hsa-miR-6871-3p, hsa-miR-5581-3p, hsa-miR-1288-5p, hsa-miR-4684-3p, hsa-miR-1234-3p, hsa-miR-877-5p, hsa-miR-7113-5p, hsa-miR-4441, hsa-miR-449a, hsa-let-7e-5p, hsa-miR-513a-5p, hsa-miR-219b-3p,
hsa-miR-449b-5p, hsa-miR-1252-3p, hsa-miR-125b-5p, hsa-miR-181b-5p, hsa-miR-200a-3p, hsa-miR-3199, hsa-miR-23a-3p, hsa-miR-500b-3p, hsa-miR-4797-3p, hsa-miR-3678-3p, hsa-miR-660-5p, hsa-miR-323a-3p, hsa-miR-548ah-5p, hsa-miR-200c-3p, hsa-miR-548h-3p, hsa-miR-27a-3p, hsa-miR-337-3p, hsa-miR-545-5p, hsa-miR-93-5p, hsa-miR-874-3p, hsa-miR-8062, hsa-miR-1178-3p, hsa-miR-6760-5p, hsa-miR-6872-3p, hsa-miR-27b-3p,
hsa-miR-20a-5p, hsa-miR-548ah-3p, hsa-miR-3136-3p, hsa-miR-208a-3p, hsa-miR-633, hsa-miR-4768-5p, hsa-miR-23b-3p, hsa-miR-4270, hsa-miR-181c-5p, hsa-miR-124-5p, hsa-miR-6773-3p, hsa-miR-5681a, hsa-miR-223-3p, hsa-miR-217-5p, hsa-miR-6762-3p, hsa-miR-6833-3p, hsa-miR-17-5p, hsa-miR-5591-3p, hsa-miR-126-3p, hsa-miR-138-5p, hsa-miR-7155-3p, hsa-miR-3919, hsa-miR-216a-3p, hsa-miR-543, hsa-miR-130b-3p,
hsa-miR-586, hsa-miR-340-5p, hsa-miR-192-5p, hsa-miR-511-3p, hsa-miR-204-5p, hsa-miR-24-3p, hsa-miR-155-5p, hsa-miR-219a-2-3p, hsa-miR-1181, hsa-miR-365a-5p, hsa-miR-548aj-3p, hsa-miR-208b-3p, hsa-miR-4685-5p, hsa-miR-4684-5p, hsa-miR-548ae-3p, hsa-miR-3658, hsa-miR-4438, hsa-miR-8066, hsa-miR-6809-3p, hsa-miR-328-3p, hsa-miR-142-5p, hsa-miR-365b-5p, hsa-miR-29c-3p, hsa-miR-9-5p, hsa-miR-371b-3p,
hsa-miR-5683, hsa-miR-6878-5p, hsa-miR-548bb-3p, hsa-miR-548j-3p, hsa-miR-21-3p, hsa-miR-324-5p, hsa-miR-335-3p, hsa-miR-335-5p, hsa-miR-548az-5p, hsa-miR-221-3p, hsa-let-7c-5p, hsa-miR-548z, hsa-miR-181a-5p, hsa-miR-215-5p, hsa-miR-922, hsa-miR-3120-3p, hsa-miR-29b-3p, hsa-miR-138-2-3p, hsa-miR-576-3p, hsa-miR-29b-1-5p, hsa-miR-548aq-3p, hsa-miR-7159-3p, hsa-miR-499a-5p, hsa-miR-744-3p, hsa-miR-4284,
hsa-miR-216a-5p, hsa-miR-22-3p, hsa-miR-4778-3p, hsa-miR-877-3p, hsa-miR-3609, hsa-miR-223-5p, hsa-miR-8057, hsa-miR-8052, hsa-miR-6789-3p, hsa-miR-4482-3p, hsa-miR-6875-3p, hsa-miR-375-3p, hsa-miR-3646, hsa-miR-618, hsa-miR-124-3p, hsa-miR-106b-5p, hsa-miR-21-5p, hsa-miR-3681-3p, hsa-miR-133b, hsa-miR-4797-5p, hsa-miR-155-3p, hsa-miR-128-3p, hsa-miR-331-3p, hsa-miR-148a-3p, hsa-miR-548at-5p,
hsa-miR-20b-5p, hsa-miR-7856-5p, hsa-miR-4804-3p, hsa-miR-34a-3p, hsa-miR-510-5p, hsa-miR-8079

microRNA set: leptin-mediated signaling pathway (GO:0033210)
